Relations of Homo sapiens CTIF in MSigDB transcription factor motif sets, through Pathway Commons

CTIF has its expression controlled by E4F1; MAX; MYC; MYCN.